Organism: Homo sapiens
Source: Probes & Drugs

Targets (9):
- MAPT (microtubule associated protein tau): biochemical pActivity 4.65
- ALDH1A1 (aldehyde dehydrogenase 1 family member A1): biochemical pActivity 4.5
- RORC (RAR related orphan receptor C): biochemical pActivity 4.62
- KDM4E (lysine demethylase 4E): biochemical pActivity 4.5
- GLA (galactosidase alpha): biochemical pActivity 4.45
- HPGD (15-hydroxyprostaglandin dehydrogenase): biochemical pActivity 4.5
- POLB (DNA polymerase beta): biochemical pActivity 4.4
- NPSR1 (neuropeptide S receptor 1): biochemical pActivity 4.9
- GAA (alpha glucosidase): biochemical pActivity 4.45

Compound: PD231610
